Arginine
Homo sapiens, Harmonizome dataset MW Enzyme Metabolite Associations

Link: https://www.kegg.jp/entry/C00062
Set type: metabolite
Association: protein-metabolite associations from low-throughput or high-throughput metabolomics studies
Measurement: association by data aggregation

Genes (11):
- ADSL (adenylosuccinate lyase)
- ARG1 (arginase 1)
- ARG2 (arginase 2)
- AZIN2 (antizyme inhibitor 2)
- CARNS1 (carnosine synthase 1)
- GATM (glycine amidinotransferase)
- NOS1 (nitric oxide synthase 1)
- NOS2 (nitric oxide synthase 2)
- NOS3 (nitric oxide synthase 3)
- RARS1 (arginyl-tRNA synthetase 1)
- RARS2 (arginyl-tRNA synthetase 2, mitochondrial)
